Phenotype: resistance to chemicals: increased (terbinafine)
Species: Candida albicans SC5314
Database: Candida Genome Database phenotype annotations
Parent terms: is a resistance to chemicals: increased

Genes whose perturbation gives this phenotype (6):
- CDR1 (ATP-binding cassette multidrug transporter): overexpression, heterozygous diploid, classical genetics, overexpression causes resistance to drugs including azoles, terbinafine, cerulenin, nigericin, and b PMID:15486081
- CPD2: null, homozygous diploid, classical genetics PMID:36055797
- PTC1 (type 2C protein phosphatase): null, homozygous diploid, classical genetics PMID:18708562
- RCH1 (Rch1p): null, homozygous diploid, classical genetics PMID:22530691
- TAC1 (Tac1p): activation, heterozygous diploid, classical genetics, mutation also causes increased rhodamine G6 efflux; codominance/dosage effects observed PMID:16452151
- TOP2 (DNA topoisomerase 2): null, homozygous diploid, classical genetics PMID:20223895
